# inactivation of MAPK activity

Organism: Homo sapiens
Source: miEAA, miRPathDB GO Biological process mature

microRNAs (7):
- hsa-miR-199a-5p
- hsa-miR-194-5p
- hsa-miR-1277-3p
- hsa-miR-4791
- hsa-miR-3675-5p
- hsa-miR-3201
- hsa-miR-126-3p
